# STK4-AS1

Organism: Homo sapiens
Source: Enrichr library lncHUB lncRNA Co-Expression
Set type: genes whose expression correlates most with the named gene across public RNA-seq samples
Resource: https://amp.pharm.mssm.edu/lnchub/

Genes (100):
NELFCD PYCR3 RABEPK TARS2 IFT52 PNO1 RPA3 SLC35H1 MTERF3 FTCDNL1 TP53RK DPM1 SIRT5 PXMP2 MRPS22 SERINC3 TOMM34 MTHFD1 RAE1 MRPL24 RAMACL MAIP1 TGIF2-RAB5IF TMEM177 HSD17B8
APOC4 SLC9B1 MAT1A NAA20 TIMM8A METTL23 NR1I3 TMEM126A SLC25A13 PSMA7 SYS1 AAR2 RPP40 VAPB GALK1 NFS1 BOLA3 MOCS3 PPP1R42 NHLRC1 TFB2M PNPO MED8 OR5D18 MRPS28
MIP ACOT4 YIF1A RARRES1 PCYT2 NT5C1B-RDH14 PIGV MRPL58 MRPS16 PIGP MRPL46 MRPL37 NSMCE2 TMEM14B TCFL5 GEMIN6 AMZ2 MRPL13 MRPS18B DSN1 PSMC2 TMEM14A SLC2A10 OSER1 XYLB
YWHAB TACO1 MTCH2 SDHB MTIF2 MRGBP FITM2 FUOM FAM209A OXSM TATDN1 EIF2B3 DRG1 EMC3 THNSL1 PIGT MROH8 CLP1 RAB5IF AIMP2 RPL26L1 CSTF1 TTPAL ZHX1-C8orf76 PABPC1L
